TG(14:0/18:2(9Z,12Z)/18:2(9Z,12Z))
Homo sapiens, Harmonizome dataset HMDB Metabolites of Enzymes

Link: http://www.hmdb.ca/metabolites/HMDB42526
Set type: metabolite
Association: protein-metabolite associations by manual literature curation
Measurement: association by literature curation

Genes (34):
DGAT1 MTTP CPT1A APOC3 PLB1 PNLIPRP1 CD36 CETP LIPC PNPLA4 APOA1 LIPG CEL CES1 APOE PNLIPRP2 LIPA CPT1B MOGAT2 APOB SLC27A1 APOA5 MOGAT3 LIPE MOGAT1
PNPLA3 CPT2 DGAT2 P4HB LIPF LPL APOA4 MGLL PNLIP
